Organism: Rattus norvegicus
Source: Gene Ontology annotations
Aspect: biological process
Evidence codes: IEP expression pattern

Genes annotated directly (1):
- Acat1 (acetyl-CoA acetyltransferase 1): involved in, IEP PMID:7733320

Further genes annotated to more specific terms (1):
Aqp1

GO term: metanephric proximal convoluted tubule development
The process whose specific outcome is the progression of the metanephric proximal convoluted tubule over time, from its formation to the mature structure. The metanephric proximal convoluted tubule is the most proximal portion of the metanephric proximal tubule and extends from the metanephric glomerular capsule to the metanephric proximal straight tubule.
Identifier: GO:0072229
Parent terms: is a proximal convoluted tubule development; is a metanephric nephron tubule development; part of metanephric proximal tubule development
Child terms with annotated genes: metanephric proximal convoluted tubule segment 2 development (1)
